MAP3K13 (mitogen-activated protein kinase kinase kinase 13)
Homo sapiens, KEA3, PhosphoSitePlus 2021 library

Content: substrates from PhosphoSitePlus

Substrates (1):
TRIM25
